Pyruvate carboxylases (PCB)
Drosophila melanogaster, FlyBase gene groups

Identifier: FBgg0000845
Parent terms: subgroup of Carbon-carbon ligases (CCLIG)

Members (1):
- PCB (Pyruvate carboxylase)
